E2f4 (E2F transcription factor 4)
Mus musculus, TransmiR v3, ChIP-seq

Level 1: binding at a predicted promoter (47):
mmu-mir-505 mmu-mir-5103 mmu-mir-12197 mmu-mir-6903 mmu-mir-6996 mmu-mir-21a mmu-mir-101c mmu-mir-15a mmu-mir-146b mmu-mir-6236 mmu-mir-103-1 mmu-mir-5627 mmu-mir-12185 mmu-mir-713 mmu-mir-194-2 mmu-mir-1983 mmu-mir-3099 mmu-mir-6902 mmu-mir-3098 mmu-mir-5101 mmu-mir-7082 mmu-mir-7115 mmu-mir-6345 mmu-mir-3086 mmu-mir-688
mmu-mir-192 mmu-mir-706 mmu-mir-3473d mmu-mir-1933 mmu-mir-138-2 mmu-mir-6930 mmu-mir-687 mmu-mir-8105 mmu-mir-760 mmu-mir-695 mmu-mir-1946b mmu-mir-3083b mmu-mir-8107 mmu-mir-12188 mmu-mir-1934 mmu-mir-3971 mmu-mir-592 mmu-mir-12181 mmu-mir-16-1 mmu-mir-5135 mmu-mir-1970b mmu-mir-9-3

Level 2: binding at a promoter supported by high-throughput data (103):
mmu-mir-7008 mmu-mir-5133 mmu-mir-7089 mmu-mir-1951 mmu-mir-3084-1 mmu-mir-1291 mmu-mir-30e mmu-mir-6984 mmu-mir-6371 mmu-mir-7068 mmu-mir-93 mmu-mir-6916 mmu-mir-30c-1 mmu-mir-6965 mmu-mir-9769 mmu-mir-7073 mmu-let-7a-1 mmu-mir-7049 mmu-mir-6967-1 mmu-mir-3084-2 mmu-mir-872 mmu-mir-719 mmu-mir-7064 mmu-mir-7675 mmu-mir-486a
mmu-mir-709 mmu-mir-6975 mmu-mir-106b mmu-mir-7033 mmu-mir-6922 mmu-mir-6951 mmu-mir-7648 mmu-mir-1950 mmu-mir-5621 mmu-mir-7674 mmu-mir-3572 mmu-mir-5616 mmu-mir-7053 mmu-mir-3535 mmu-let-7f-1 mmu-mir-7237 mmu-mir-6970 mmu-mir-449a mmu-mir-16-2 mmu-mir-6967-2 mmu-mir-7119 mmu-mir-491 mmu-mir-6979 mmu-mir-15b mmu-mir-1960
mmu-mir-30d mmu-mir-151 mmu-mir-678 mmu-mir-7084 mmu-let-7d mmu-mir-128-1 mmu-mir-1306 mmu-mir-339 mmu-mir-7030 mmu-mir-7679 mmu-mir-7081 mmu-mir-8103 mmu-mir-6905 mmu-mir-3077 mmu-mir-693 mmu-mir-6993 mmu-mir-6994 mmu-mir-7061 mmu-mir-3062 mmu-mir-664 mmu-mir-7042 mmu-mir-449c mmu-mir-3620 mmu-mir-7650 mmu-mir-8094
mmu-mir-5134 mmu-mir-3618 mmu-mir-7075 mmu-mir-6987 mmu-mir-5124a mmu-mir-5116 mmu-mir-6904 mmu-mir-7054 mmu-mir-7672 mmu-mir-7661 mmu-mir-6911 mmu-mir-5122 mmu-mir-25 mmu-mir-6921 mmu-mir-6960 mmu-mir-704 mmu-mir-697 mmu-mir-7017 mmu-mir-449b mmu-mir-301a mmu-mir-1843b mmu-mir-5622 mmu-mir-7003 mmu-mir-7a-1 mmu-mir-3112
mmu-mir-6971 mmu-mir-6359 mmu-mir-3073a
